Familial Glucocorticoid Deficiency Type 1
Homo sapiens, DisGeNET, all sources

UMLS: C4049650
Class: Disease or Syndrome

Score 0.3 or more (5):
MC2R MRAP STAR TXNRD2 NNT

Score below 0.1, mostly text-mined (7):
POMC, FGD1, IGF1, RASGRF1, SOS1, AAAS, ACD
